Gene-disease associations from all sources, text mining included, DisGeNET
Organism: Homo sapiens

Abnormality of coordination: SLC20A2, FMN2
Abnormality of copper homeostasis: AP1B1, ATP6AP1, ASXL2
Abnormality of corneal stroma: GJB2
Abnormality of corneal thickness: PEX6
Abnormality of cortisol-binding globulin: SERPINA6
Abnormality of dental structure: FIG4, VAC14
Abnormality of dentin: CDH11
Abnormality of endocrine pancreas physiology: HNF4A, HNF1B, HAMP, HJV
Abnormality of enteric ganglion morphology: RET
Abnormality of epidermal morphology: CYP26C1
Abnormality of exocrine pancreas physiology: CEL, HNF4A, HNF1B
Abnormality of facial musculature: EBF3
Abnormality of femoral epiphysis: HSPG2
Abnormality of fibula morphology: ATP7A, COL2A1, FGFR2, FLNB
Abnormality of fontanelles: ATRX, PLG, NDE1
Abnormality of globe size: COL2A1, MSTO1
Abnormality of glycosphingolipid metabolism: ARSA, HEXB, PSAP
Abnormality of hair density: KRAS, MEN1, AIP, CDH23
Abnormality of hair growth rate: CYP11B1
Abnormality of hair pigmentation: TYR, SMC3, PRDM5, ZNF469, KANSL1
Abnormality of hand joint mobility: VCP
Abnormality of higher mental function: CRPPA
Abnormality of inferior oblique extraocular muscle: MAGEL2
Abnormality of iron homeostasis: ALAS2, SKIV2L, TTC37, HAMP, C19orf12
Abnormality of jaw muscles: ERLIN2
Abnormality of lateral ventricle: MAP2K2, SOS1, ALG13, TANGO2
Abnormality of limb bone morphology: CDH3, SHH, DONSON
Abnormality of lipid metabolism: APOE
Abnormality of long bone morphology: HNRNPA1, HNRNPA2B1, VCP
Abnormality of lower limb joint: FGFR3
Abnormality of lower lip: MBD5
Abnormality of male external genitalia: TWIST2
Abnormality of male internal genitalia: AMH, AMHR2, NR5A1, SOX9, SRY
Abnormality of masseter muscle: CACNA1S, RYR1
Abnormality of mesentery morphology: WFS1, ERGIC1, CISD2
Abnormality of midbrain morphology: ERCC8, SLC35A2
Abnormality of mouth size: BPTF, SCN1A, SCN1A-AS1
Abnormality of mucopolysaccharide metabolism: MCOLN1
Abnormality of multiple cell lineages in the bone marrow: LYST, GATA1
Abnormality of muscle fibers: COL6A1, DNAJB6
